Organism: Homo sapiens
Source: Harmonizome dataset DISEASES Text-mining Gene-Disease Association Evidence Scores
Set type: disease
Association: gene-disease associations from automated text-mining of biomedical literature
Measurement: association by text-mining

Genes (26):
CRLF1 NCS1 HEY2 GJB2 GREM2 WIPF2 CCL8 EPB41 ICAM1 SLC26A4 TES TRIM37 TNFRSF1B CCL13 SELL ITGA4 MYD88 CCR2 BCL6 NF2 THBD PROS1 IL1B FASLG NOS3
CCL2

Gene list: labyrinthitis
A inner ear infectious disease which involves inflammation of the labyrinths. (Human Disease Ontology, DOID_1468)
